Organism: Homo sapiens
Source: miEAA, GO Annotations indirect mature

microRNAs (4):
hsa-miR-26b-5p, hsa-miR-296-3p, hsa-miR-342-3p, hsa-miR-375-3p

microRNA set: AV node cell-bundle of His cell adhesion involved in cell communication (GO:0086072)
